Gene set: Lung Sarcoma
Species: Homo sapiens
Database: Harmonizome dataset DisGeNET Gene-Disease Associations
Description: A lung cancer that is located_in the lung and that arises from transformed cells of mesenchymal origin. (Human Disease Ontology, DOID_2784)
Link: https://www.disgenet.org/browser/0/1/0/C0598790
Set type: disease
Association: gene-disease associations curated from genetic association studies
Measurement: genetic association by data aggregation from genome-wide association and other genetic association studies

Genes (7):
EPHB4, IL2, MME, NME1, RASSF1, SSX1, TFE3
